protein-arginine N-methyltransferase activity
Mus musculus, Gene Ontology annotations

Catalysis of the reaction: S-adenosyl-L-methionine + (protein)-arginine = S-adenosyl-L-homocysteine + (protein)-N-methyl-arginine.

Identifier: GO:0016274
Synonyms: PRMT activity
Parent terms: is a protein methyltransferase activity; is a arginine N-methyltransferase activity
Child terms with annotated genes: protein-arginine omega-N monomethyltransferase activity (5); protein-arginine omega-N asymmetric methyltransferase activity (7); protein-arginine omega-N symmetric methyltransferase activity (4); histone H3R17 methyltransferase activity (2); histone H4R3 methyltransferase activity (5); histone H3R2 methyltransferase activity (2); histone H2AR3 methyltransferase activity (2); histone H3R26 methyltransferase activity (1)
Aspect: molecular function
Evidence codes: IBA biological aspect of ancestor; IDA direct assay; IEA electronic annotation; IMP mutant phenotype; ISO sequence orthology; ISS sequence or structural similarity

Genes annotated directly (10):
- Fbxo11 (F-box protein 11): enables, IEA; ISO
- Prmt6 (protein arginine N-methyltransferase 6): enables, IDA PMID:18495660; IDA (has input UniProtKB:Q13227; part of negative regulation of ubiquitin-dependent protein catabolic process) PMID:26070566; IEA; IBA; 1 more
- Prmt3 (protein arginine N-methyltransferase 3): enables, IDA PMID:18495660; IEA; IBA; ISO
- Prmt5 (protein arginine N-methyltransferase 5): enables, IEA; ISS; ISO
- Prmt7 (protein arginine N-methyltransferase 7): enables, IEA; IBA
- Prmt2 (protein arginine N-methyltransferase 2): enables, IMP (has input Stat3) PMID:20798359; IEA; IBA
- Prmt9 (protein arginine methyltransferase 9): enables, IEA; ISS; IBA; ISO
- Prmt1 (protein arginine N-methyltransferase 1): enables, IDA PMID:21652632; IEA; ISO; ISO PMID:18495660
- Prmt8 (protein arginine N-methyltransferase 8): enables, IEA; ISS; ISO
- Carm1 (coactivator-associated arginine methyltransferase 1): enables, IDA PMID:19843527; IEA; ISO PMID:18495660

Further genes annotated to more specific terms (2):
Mettl23, Ndufaf7
